Organism: Mus musculus
Source: MSigDB 2026.2.Mm, GO biological process

Members (15):
Shmt2 Phgdh Agxt2 Sardh Hao1 Agxt Gldc Gm4952 Glyat Ndp Gnmt Amt Gcsh Shmt1 Baat

Gene list: GOBP_GLYCINE_METABOLIC_PROCESS
glycine metabolic process
Exact source: GO:0006544
